cystitis; pyelonephritis; urinary tract infections
Homo sapiens, Harmonizome dataset GAD Gene-Disease Associations

disease cluster belonging to disease group infection (Genetic Association Database)

Set type: disease
Association: gene-disease associations curated from genetic association studies
Measurement: genetic association by data aggregation from genome-wide association and other genetic association studies

Genes (9):
TIRAP, MYD88, TICAM2, TLR6, TLR5, TLR1, TLR4, TLR2, TICAM1
